Organism: Bos taurus
Source: Gene Ontology annotations
Aspect: biological process
Evidence codes: IEA electronic annotation

Genes annotated directly (2):
- ARRDC1 (arrestin domain containing 1): involved in, IEA
- ARRDC4 (arrestin domain containing 4): involved in, IEA

Further genes annotated to more specific terms (2):
- CD34 (CD34 molecule)
- LOC786363 (tumor susceptibility gene 101 protein)

GO term: extracellular vesicle biogenesis
The assembly and secretion a set of components to form an extracellular vesicule, a membrane-bounded vesicle that is released into the extracellular region. Extracellular vesicles include exosomes, microvesicles and apoptotic bodies, based on the mechanism by which they are released from cells and differentiated based on their size and content.
Identifier: GO:0140112
Synonyms: extracellular vesicle assembly
Parent terms: is a cellular component biogenesis
Child terms with annotated genes: extracellular exosome biogenesis (2)
